# resistance to chemicals: decreased (nickel sulfate)

Organism: Saccharomyces cerevisiae S288C
Source: Saccharomyces Genome Database phenotype annotations

Genes whose perturbation gives this phenotype (147):
- ABM1 (Abm1p): null, systematic mutation set PMID:19917080
- ACO2 (aconitate hydratase ACO2): null, systematic mutation set PMID:19917080
- ADE1 (phosphoribosylaminoimidazolesuccinocarboxamide synthase): null, systematic mutation set PMID:19917080
- ADH4 (alcohol dehydrogenase ADH4): null, systematic mutation set PMID:19917080
- AFT1 (DNA-binding transcription factor AFT1): null, systematic mutation set PMID:19917080
- APL6 (AP-3 complex subunit beta): null, systematic mutation set PMID:19917080
- APM3 (Apm3p): null, systematic mutation set PMID:19917080
- AQY3 (Aqy3p): null, systematic mutation set PMID:19917080
- ARO2 (bifunctional chorismate synthase/riboflavin reductase): null, systematic mutation set PMID:19917080
- AUS1 (ATP-binding cassette sterol transporter AUS1): null, systematic mutation set PMID:19917080
- BAS1 (Bas1p): null, systematic mutation set PMID:19917080
- BCK1 (mitogen-activated protein kinase kinase kinase BCK1): null, systematic mutation set PMID:19917080
- BEM1 (phosphatidylinositol-3-phosphate-binding protein BEM1): null, systematic mutation set PMID:19917080
- BEM4 (Bem4p): null, systematic mutation set PMID:19917080
- BFR1 (Bfr1p): null, systematic mutation set PMID:19917080
- CAT5 (putative monooxygenase CAT5): null, systematic mutation set PMID:19917080
- CCM1 (Ccm1p): null, systematic mutation set PMID:19917080
- CCW12 (Ccw12p): null, systematic mutation set PMID:19917080
- CLA4 (serine/threonine protein kinase CLA4): null, systematic mutation set PMID:19917080
- COY1 (CCAAT displacement transcription factor COY1): null, systematic mutation set PMID:19917080
- CPR7 (peptidylprolyl isomerase CPR7): null, systematic mutation set PMID:19917080
- CPS1 (Gly-Xaa carboxypeptidase): null, systematic mutation set PMID:19917080
- CRN1 (coronin): null, systematic mutation set PMID:19917080
- CSR2 (Csr2p): null, systematic mutation set PMID:19917080
- CTK1 (cyclin-dependent serine/threonine protein kinase CTK1): null, systematic mutation set PMID:19917080
- CYT2 (cytochrome c1 heme lyase CYT2): null, systematic mutation set PMID:19917080
- DEF1 (DNA damage-responsive RNA polymerase-degradation factor DEF1): null, systematic mutation set PMID:19917080
- DEG1 (pseudouridine synthase DEG1): null, systematic mutation set PMID:19917080
- DGR2 (Dgr2p): null, systematic mutation set PMID:19917080
- DPH2 (2-(3-amino-3-carboxypropyl)histidine synthase): null, systematic mutation set PMID:19917080
- EAF1 (Eaf1p): null, systematic mutation set PMID:19917080
- ECM30 (Ecm30p): null, systematic mutation set PMID:19917080
- ECM8 (Ecm8p): null, systematic mutation set PMID:19917080
- ERG3 (C-5 sterol desaturase): null, systematic mutation set PMID:19917080
- FAB1 (1-phosphatidylinositol-3-phosphate 5-kinase): null, systematic mutation set PMID:19917080
- FAR10 (Far10p): null, systematic mutation set PMID:19917080
- FAR7 (Far7p): null, systematic mutation set PMID:19917080
- FET3 (ferroxidase FET3): null, systematic mutation set PMID:19917080
- FMP30 (N-acetylphosphatidylethanolamine-hydrolyzing phospholipase D): null, systematic mutation set PMID:19917080
- FOB1 (replication fork barrier binding protein FOB1): null, systematic mutation set PMID:19917080
- FOX2 (bifunctional hydroxyacyl-CoA dehydrogenase/enoyl-CoA hydratase FOX2): null, systematic mutation set PMID:19917080
- FTH1 (Fth1p): null, systematic mutation set PMID:19917080
- FYV7 (Fyv7p): null, systematic mutation set PMID:19917080
- GAG1 (Gag1p): null, systematic mutation set PMID:19917080
- GAL10 (bifunctional UDP-glucose 4-epimerase/aldose 1-epimerase): null, systematic mutation set PMID:19917080
- GCY1 (glycerol 2-dehydrogenase (NADP(+)) GCY1): null, systematic mutation set PMID:19917080
- GGA1 (ubiquitin-binding protein): null, systematic mutation set PMID:19917080
- HDA2 (Hda2p): null, systematic mutation set PMID:19917080
- HPR1 (Hpr1p): null, systematic mutation set PMID:19917080
- HRD1 (E3 ubiquitin-protein ligase HRD1): null, systematic mutation set PMID:19917080
- HUT1 (UDP-galactose transporter HUT1): null, systematic mutation set PMID:19917080
- JJJ3 (Jjj3p): null, systematic mutation set PMID:19917080
- LCB5 (sphinganine kinase LCB5): null, systematic mutation set PMID:19917080
- LEC1 (Lec1p): null, systematic mutation set PMID:19917080
- LSM1 (Lsm1p): null, systematic mutation set PMID:19917080
- LTV1 (ribosome biogenesis protein LTV1): null, systematic mutation set PMID:19917080
- MAC1 (Mac1p): null, systematic mutation set PMID:19917080
- MAD2 (spindle checkpoint protein MAD2): null, systematic mutation set PMID:19917080
- MCH5 (riboflavin transporter): null, systematic mutation set PMID:19917080
- MET14 (adenylyl-sulfate kinase): null, systematic mutation set PMID:19917080
- MET7 (tetrahydrofolate synthase): null, systematic mutation set PMID:19917080
- MFT1 (Mft1p): null, systematic mutation set PMID:19917080
- MLP1 (Mlp1p): null, systematic mutation set PMID:19917080
- MNR2 (putative Mg(2+) transporter MNR2): null, systematic mutation set PMID:19917080
- MRF1 (Mrf1p): null, systematic mutation set PMID:19917080
- MRPL36 (mitochondrial 54S ribosomal protein bL31m MRPL36): null, systematic mutation set PMID:19917080
- MRX20 (Mrx20p): null, systematic mutation set PMID:19917080
- MTC2 (Mtc2p): null, systematic mutation set PMID:19917080
- MXR2 (peptide-methionine (R)-S-oxide reductase): null, systematic mutation set PMID:19917080
- NBP2 (adaptor protein NBP2): null, systematic mutation set PMID:19917080
- NMA2 (nicotinamide-nucleotide adenylyltransferase NMA2): null, systematic mutation set PMID:19917080
- NRG1 (transcriptional regulator NRG1): null, systematic mutation set PMID:19917080
- NTC20 (Ntc20p): null, systematic mutation set PMID:19917080
- PDC1 (indolepyruvate decarboxylase 1): null, systematic mutation set PMID:19917080
- PDE2 (3',5'-cyclic-nucleotide phosphodiesterase PDE2): null, systematic mutation set PMID:19917080
- PEP3 (tethering complex subunit PEP3): null, systematic mutation set PMID:19917080
- PHO80 (Pho80p): null, systematic mutation set PMID:19917080
- PHO86 (Pho86p): null, systematic mutation set PMID:19917080
- PIN4 (Pin4p): null, systematic mutation set PMID:19917080
- POP2 (CCR4-NOT core DEDD family RNase subunit POP2): null, systematic mutation set PMID:19917080
- PPQ1 (protein-serine/threonine phosphatase): null, systematic mutation set PMID:19917080
- PRM3 (pheromone-regulated protein PRM3): null, systematic mutation set PMID:19917080
- PRM9 (pheromone-regulated DUP240 family protein PRM9): null, systematic mutation set PMID:19917080
- RAD1 (ssDNA endodeoxyribonuclease RAD1): null, systematic mutation set PMID:19917080
- RAV1 (Rav1p): null, systematic mutation set PMID:19917080
- REC102 (Rec102p): null, systematic mutation set PMID:19917080
- RKM3 (protein-lysine N-methyltransferase): null, systematic mutation set PMID:19917080
- RPL14A (60S ribosomal protein eL14 RPL14A): null, systematic mutation set PMID:19917080
- RPL2A (60S ribosomal protein uL2 RPL2A): null, systematic mutation set PMID:19917080
- RPL35B (60S ribosomal protein uL29 RPL35B): null, systematic mutation set PMID:19917080
- RPL7A (60S ribosomal protein uL30 RPL7A): null, systematic mutation set PMID:19917080
- RPS25A (40S ribosomal protein eS25 RPS25A): null, systematic mutation set PMID:19917080
- RPS6A (40S ribosomal protein eS6 RPS6A): null, systematic mutation set PMID:19917080
- RRD2 (peptidylprolyl isomerase RRD2): null, systematic mutation set PMID:19917080
- RRG1 (Rrg1p): null, systematic mutation set PMID:19917080
- RVS161 (amphiphysin-like protein RVS161): null, systematic mutation set PMID:19917080
- SAL1 (Ca(2+)-binding ATP:ADP antiporter SAL1): null, systematic mutation set PMID:19917080
- SCP160 (Scp160p): null, systematic mutation set PMID:19917080
- SLG1 (Slg1p): null, systematic mutation set PMID:19917080
- SSE2 (adenyl-nucleotide exchange factor SSE2): null, systematic mutation set PMID:19917080
- STE24 (zinc metalloprotease): null, systematic mutation set PMID:19917080
- STV1 (H(+)-transporting V0 sector ATPase subunit a): null, systematic mutation set PMID:19917080
- SUT1 (Sut1p): null, systematic mutation set PMID:19917080
- SWM1 (Swm1p): null, systematic mutation set PMID:19917080
- SYF2 (Syf2p): null, systematic mutation set PMID:19917080
- TDA9 (Tda9p): null, systematic mutation set PMID:19917080
- TED1 (Ted1p): null, systematic mutation set PMID:19917080
- TGL4 (triacylglycerol lipase): null, systematic mutation set PMID:19917080
- TMA19 (Tma19p): null, systematic mutation set PMID:19917080
- TOK1 (Tok1p): null, systematic mutation set PMID:19917080
- TRP1 (phosphoribosylanthranilate isomerase TRP1): null, systematic mutation set PMID:19917080
- TRP4 (anthranilate phosphoribosyltransferase): null, systematic mutation set PMID:19917080
- TSA1 (thioredoxin peroxidase TSA1): null, systematic mutation set PMID:19917080
- UBX2 (Ubx2p): null, systematic mutation set PMID:19917080
- UGA3 (Uga3p): null, systematic mutation set PMID:19917080
- UIP4 (Uip4p): null, systematic mutation set PMID:19917080
- URA7 (CTP synthase URA7): null, systematic mutation set PMID:19917080
- VMA2 (H(+)-transporting V1 sector ATPase subunit B): null, systematic mutation set PMID:19917080
- VMA21 (Vma21p): null, systematic mutation set PMID:19917080
- VMA3 (H(+)-transporting V0 sector ATPase subunit c): null, systematic mutation set PMID:19917080
- VMA6 (H(+)-transporting V0 sector ATPase subunit d): null, systematic mutation set PMID:19917080
- VPH1 (H(+)-transporting V0 sector ATPase subunit a): null, systematic mutation set PMID:19917080
- VPS24 (ESCRT-III subunit protein VPS24): null, systematic mutation set PMID:19917080
- WHI2 (Whi2p): null, systematic mutation set PMID:19917080
- YBL053W: null, systematic mutation set PMID:19917080
- YBR209W (uncharacterized protein): null, systematic mutation set PMID:19917080
- YBT1 (bile acid-transporting ATPase YBT1): null, systematic mutation set PMID:19917080
- YCK3 (casein kinase YCK3): null, systematic mutation set PMID:19917080
- YDR338C (uncharacterized protein): null, systematic mutation set PMID:19917080
- YGK1 (5'-deoxynucleotidase): null, systematic mutation set PMID:19917080
- YGL109W: null, systematic mutation set PMID:19917080
- YGR054W (translation initiation factor 2A): null, systematic mutation set PMID:19917080
- YHR033W (putative glutamate 5-kinase): null, systematic mutation set PMID:19917080
- YIL092W (uncharacterized protein): null, systematic mutation set PMID:19917080
- YJR124C (uncharacterized protein): null, systematic mutation set PMID:19917080
- YJU3 (acylglycerol lipase): null, systematic mutation set PMID:19917080
- YKL066W: null, systematic mutation set PMID:19917080
- YKL177W: null, systematic mutation set PMID:19917080
- YLR152C (uncharacterized protein): null, systematic mutation set PMID:19917080
- YLR428C: null, systematic mutation set PMID:19917080
- YML012C-A: null, systematic mutation set PMID:19917080
- YMR052C-A: null, systematic mutation set PMID:19917080
- YOR296W (uncharacterized protein): null, systematic mutation set PMID:19917080
- YPK1 (serine/threonine protein kinase YPK1): null, systematic mutation set PMID:19917080
- YPL261C (uncharacterized protein): null, systematic mutation set PMID:19917080
- YPR078C (uncharacterized protein): null, systematic mutation set PMID:19917080
- YPR096C (uncharacterized protein): null, systematic mutation set PMID:19917080

Parent terms: is a resistance to chemicals: decreased
